Organism: Danio rerio
Source: FishEnrichr library Phenotype GeneRIF Predicted zscore
Set type: genes predicted for the term from their co-expression with genes already linked to it

Genes (104):
ncaph, cyp26a1, fbl, ddx39ab, ctnna1, smo, dpy30, ssrp1a, foxa3, prim1, ror2, etv4, cdt1, metap2b, ttk, rac1a, gar1, her8a, lfng, cyp2aa9, actl6a, sfrp1a, cxcl12b, bms1, panx1a,
vox, ajuba, tbxta, alcamb, foxi1, ccnd1, lft1, fzd7a, ruvbl2, lamb1a, efnb2b, gsc, id1, elavl1a, hdac1, cdx4, nog1, ezh2, ctcf, gpc4, arf1, pou5f3, rad21a, dkc1, ism1,
nusap1, esco2, hcfc1a, tdgf1, igf2bp1, crabp2b, otx2a, cers2b, her1, akap12b, tp53, slc43a1a, wls, ryk, ddx27, tbx16, fgfr1a, smarcc1a, yap1, racgap1, snai1a, nucleolin, ephb4b, hes3, rarab,
krt8, pnn, sall4, kri1, hspb1, fgf3, sox11b, ybx1, dld, selenoh, apela, gspt1l, snu13b, pes1, stm, sae1, vangl2, rbmx, fzd7b, gata6, pard6gb, amotl2a, irx7, bmp2b, smarca4a,
nop10, dvl2, wnt5b, pcdh18b

Gene list: mandibular neural crest
